Organism: Gallus gallus
Source: Gene Ontology annotations
Aspect: biological process
Evidence codes: IEA electronic annotation

Genes annotated directly: involved in, IEA (4):
DLGAP3, DLGAP4, RAP1B, FILIP1

Further genes annotated to more specific terms (6):
- CAP1 (cyclase associated actin cytoskeleton regulatory protein 1)
- CTTN (cortactin)
- DIXDC1 (DIX domain containing 1)
- PFN2 (profilin 2)
- SPTB (spectrin beta, erythrocytic)
- WASF3 (WASP family member 3)

GO term: modification of postsynaptic structure
Any process that modifies the structure of a postsynapse.
Identifier: GO:0099010
Parent terms: is a modification of synaptic structure
Child terms with annotated genes: modification of postsynaptic actin cytoskeleton (6)
